protein phosphorylation
Caenorhabditis elegans, Gene Ontology annotations

The process of introducing a phosphate group on to a protein.

Identifier: GO:0006468
Synonyms: protein amino acid phosphorylation
Parent terms: is a phosphorylation; is a protein modification process
Child terms with annotated genes: peptidyl-serine phosphorylation (3); peptidyl-tyrosine phosphorylation (3); protein autophosphorylation (1)
Aspect: biological process
Evidence codes: IDA direct assay; IMP mutant phenotype; ISS sequence or structural similarity; NAS non-traceable author statement

Genes annotated directly (7):
- cdk-8 (Cyclin-dependent kinase 8): involved in, ISS
- famk-1 (Extracellular serine/threonine protein kinase CeFam20): involved in, IDA PMID:23754375
- grk-2 (G protein-coupled receptor kinase 2): involved in, IMP PMID:28213524
- ikke-1 (Inhibitor of nuclear factor kappa-B kinase epsilon subunit homolog 1): involved in, IMP PMID:29255173
- pkc-1 (Protein kinase C;Protein kinase C-like 1B): involved in, NAS PMID:21143768
- spk-1 (Serine/threonine-protein kinase spk-1): involved in, IDA PMID:11091073
- svh-2 (Tyrosine-protein kinase receptor svh-2): involved in, IMP (has input mlk-1) PMID:23072806

Further genes annotated to more specific terms (5):
cst-1 ddr-2 mbk-2 pmk-1 tpa-1
